Organism: Homo sapiens
Source: miEAA, miRPathDB GO Molecular function mature

microRNAs (5):
hsa-miR-1203, hsa-miR-1278, hsa-miR-324-5p, hsa-miR-376c-3p, hsa-miR-4504

microRNA set: SUMO transferase activity
